# VA7

Organism: Caenorhabditis elegans
Source: Alliance of Genome Resources curated wild-type expression

Ventral cord motor neuron, innervates ventral body muscles

Genes expressed here (36):
- ace-2 (Carboxylic ester hydrolase): (Nematoda Life Stage, in situ reporter) PMID:26705699
- acr-2 (Acetylcholine receptor subunit beta-type acr-2): (Nematoda Life Stage, in situ reporter) PMID:33378642
- bnc-1 (Basonuclin zinc finger protein homolog): (larva Ce, expression assay) PMID:28677525; (adult Ce, expression assay) PMID:28677525
- ceh-100 (Homeobox domain-containing protein): (L4 larva Ce, expression assay) PMID:32814896
- ceh-13 (Homeobox protein ceh-13): (L4 larva Ce, in situ reporter) PMID:32814896
- ceh-18 (Homeobox protein ceh-18;POU domain protein): (L4 larva Ce, in situ reporter) PMID:32814896
- ceh-20 (Homeobox protein ceh-20): (L4 larva Ce, expression assay) PMID:32814896
- ceh-21 (Homeobox protein ceh-21): (L4 larva Ce, in situ reporter) PMID:32814896
- ceh-30 (Homeobox protein ceh-30): (L4 larva Ce, in situ reporter) PMID:32814896
- ceh-38 (Homeobox protein ceh-38;One cut domain family member): (L4 larva Ce, in situ reporter) PMID:32814896
- ceh-39 (Homeobox protein ceh-39): (L4 larva Ce, in situ reporter) PMID:32814896
- ceh-41 (Homeobox domain-containing protein): (L4 larva Ce, in situ reporter) PMID:32814896
- ceh-44 (Homeobox protein cut-like ceh-44): (L4 larva Ce, expression assay) PMID:32814896
- ceh-48 (One cut domain family member): (L4 larva Ce, in situ reporter) PMID:32814896
- ceh-58 (Homeobox domain-containing protein): (L4 larva Ce, expression assay) PMID:32814896
- ceh-74 (Homeobox domain-containing protein): (L4 larva Ce, in situ reporter) PMID:32814896
- ceh-82 (Homeobox domain-containing protein): (L4 larva Ce, in situ reporter) PMID:32814896
- ceh-88 (Homeobox domain-containing protein): (L4 larva Ce, in situ reporter) PMID:32814896
- ceh-89 (Homeodomain-only protein): (L4 larva Ce, expression assay) PMID:32814896
- cfi-1 (AT-rich interactive domain-containing protein cfi-1): (adult Ce, in situ reporter) PMID:28677525; (larva Ce, in situ reporter) PMID:28677525
- cho-1 (High-affinity choline transporter 1): (Nematoda Life Stage, in situ reporter) PMID:26705699
- dbl-1 (Protein dbl-1): (Nematoda Life Stage, in situ reporter) PMID:9847238
- del-1 (Amiloride-sensitive sodium channel subunit alpha;Degenerin del-1): (L3 larva Ce, in situ reporter) PMID:28677525; (adult Ce, in situ reporter) PMID:28677525; 2 more
- exc-7 (RRM domain-containing protein): (newly molted young adult hermaphrodite Ce, expression assay) PMID:32550450
- lin-39 (Homeobox protein lin-39): (Nematoda Life Stage, in situ reporter) PMID:35226663; (L4 larva Ce, in situ reporter) PMID:32814896; 1 more
- lin-41 (Protein lin-41): (Nematoda Life Stage, expression assay) PMID:35622497
- mab-5 (Homeobox protein mab-5): (Nematoda Life Stage, in situ reporter) PMID:35226663; (L4 larva Ce, in situ reporter) PMID:32814896
- mec-3 (Mechanosensory protein 3): (L4 larva Ce, in situ reporter) PMID:32814896
- nsy-7 (Transcription factor nsy-7): (L4 larva Ce, in situ reporter) PMID:32814896
- pag-3 (Zinc finger protein GFI1 homolog pag-3): (Nematoda Life Stage, immunohistochemistry) PMID:11923211; (Nematoda Life Stage, in situ reporter) PMID:9169852
- unc-17 (Vesicular acetylcholine transporter unc-17): (Nematoda Life Stage, in situ reporter) PMID:26705699
- unc-3 (Transcription factor unc-3): (Nematoda Life Stage, expression assay) PMID:31902393
- unc-4 (Homeobox protein unc-4): (L4 larva Ce, expression assay) PMID:32814896
- unc-6 (Netrin unc-6): (Nematoda Life Stage, in situ reporter) PMID:8562088
- unc-62 (Homeobox protein unc-62): (L4 larva Ce, in situ reporter) PMID:32814896
- zfh-2 (Zinc Finger and Homeobox;Zinc finger homeobox protein 4;Zinc finger protein): (L4 larva Ce, expression assay) PMID:32814896

Identifier: WBbt:0004860
Parent terms: is a ventral cord neuron; is a VA neuron
